# xanomeline

Organism: Rattus norvegicus
Source: DrugCentral

Targets (5):
- Chrm3 (cholinergic receptor, muscarinic 3): pIC50 8.01; gpcr
- Chrm5 (cholinergic receptor, muscarinic 5): pIC50 8.01; gpcr
- Chrm2 (cholinergic receptor, muscarinic 2): pIC50 7.8; gpcr
- Chrm1 (cholinergic receptor, muscarinic 1): pIC50 8.7; gpcr
- Chrm4 (cholinergic receptor, muscarinic 4): pIC50 8.01; gpcr
